microRNA set: central nervous system disease
Species: Mus musculus
Database: miEAA, MNDR mature

microRNAs (1):
- mmu-miR-21a-5p
